incudomalleal joint
Mus musculus, Alliance of Genome Resources curated wild-type expression

Identifier: EMAPA:38050
Parent terms: is a joint of auditory ossicle
Aspect: anatomical structure

Genes expressed here (2):
- Gdf5 (growth differentiation factor 5): (TS25, RNA in situ) PMID:18096605; (TS24, RNA in situ) PMID:30253032
- Nkx3-2 (NK3 homeobox 2): (TS25, RNA in situ) PMID:14973294
